# 15q13.3 microdeletion syndrome

Organism: Homo sapiens
Source: Enrichr library Rare Diseases AutoRIF ARCHS4 Predictions
Set type: genes associated with a disease
Resource: https://amp.pharm.mssm.edu/geneshot/

Genes (200):
ABCA2, ADAM11, ADAM22, ADCY1, ADGRB2, AGAP2, AK5, ANK2, APBB1, APLP1, ARHGAP21, ARNT2, ARPP21, ASPNAT, ATP1A2, ATP1A3, ATP1B2, ATP2B2, ATP2B3, ATP8A1, B3GAT1, BRSK1, BSN, CA11, CABP1,
CADM2, CADM3, CALM1, CALM3, CAMK2A, CAMK2B, CAMKK2, CARNS1, CASKIN1, CBLN3, CBX7, CCK, CEND1, CHD5, CHN1, CHRM1, CLCN4, CLIP3, CLSTN3, CNTNAP1, CORO2B, CPLX1, CPLX2, CPNE6, DDN,
DIRAS1, DIRAS2, DLG4, DLGAP1, DNAJB2, DNAJC6, DNM1, DOCK3, DTNA, EPB41L1, FAIM2, FAM131B, FAM163B, FAM168A, FBXL16, GABBR1, GABRA1, GABRD, GALNT17, GAS7, GDI1, GNAO1, GPRC5B, GRIN1, GRIN2A,
GRIN2C, HAPLN4, HCN2, HPCA, HPCAL4, IDS, IQSEC3, JPH3, KCNA1, KCNA2, KCNC1, KCNC2, KCNH3, KCNJ4, KCNJ9, KCNQ2, KCNS1, KIAA0513, KIF1A, KIF1B, KIF3C, KIF5A, KNDC1, LGI3, LMTK1,
LMTK3, LYNX1, MAP1A, MAP3K10, MAPK8IP1, MAPK8IP2, MAPRE3, MAPT, MBP, MCF2L, MTURN, MYO5A, NAPB, NCDN, NCS1, NDRG2, NDRG4, NFASC, NGEF, NPTX1, NPTXR, NRGN, NRXN2, OLFM1, PACSIN1,
PAQR6, PDZD4, PEX5L, PHF24, PHYHIP, PI4KA, PIANP, PKD1, PLEKHB1, PNMA8B, PPFIA4, PPP2R2C, PPP3R1, PREPL, PRKAR1B, PRKCE, PRRT2, PSD, PSD3, RAB3A, RAB6B, RAPGEF4, RASGRF1, RBFOX1, RIMS3,
RP5-1187M17.10, RPH3A, RUNDC3A, SCAMP5, SCN1B, SCN2A, SCN2B, SCN4B, SEPTIN4, SEPTIN5, SH3GL2, SLC12A5, SLC17A7, SLC1A2, SLC22A17, SLC6A1, SLC6A17, SLC6A7, SLC8A2, SNAP25, SNAP91, SNCB, SNPH, SPTBN4, SRCIN1,
STX1B, SULT4A1, SV2A, SV2B, SYN1, SYN2, SYNGR1, SYNPR, SYP, SYT1, SYT11, TEF, THRA, TMEM151A, TMEM151B, TMEM235, TMEM59L, TMOD2, TPPP, TUBB4A, UNC13A, UNC5A, VAMP2, VSNL1, ZNF365
